Organism: Homo sapiens
Source: Harmonizome dataset GWASdb SNP-Disease Associations
Set type: disease
Association: gene-disease associations by manual GWAS curation
Measurement: genetic association by data aggregation from genome-wide association and other genetic association studies

Genes (983):
ARMS2, CFH, HERC2, GABRG3, OCA2, MC1R, SKIC2, CFHR4, HTRA1, AFG3L1P, CDKN2B, C3, ZNF276, DPEP1, SPATA33, COL5A1, CFB, SPIRE2, ATOH7, LOXL1, KCNT2, CDK10, CFHR1, DHX15, FANCA,
FNDC3B, RASIP1, RBFOX1, RERE, PLEKHA1, C2, PTGER3, LRRK1, CHMP1A, TYR, APOC1, LAMA2, PRDM7, DBNDD1, PTPRD, LOC100506532, TCF4, CDKN2B-AS1, LRP1B, COL8A2, ZBTB41, ANKRD11, CFHR5, ADPRS, AKAP12,
DCLK1, CHEK2, MIPEP, RASGRF1, ASPA, CETP, MIR9-2HG, BCAS3, CSMD1, IRF4, SYN3, PLEKHA7, KIAA0825, HS6ST3, SDK1, ZMAT4, PTPRN2, SLIT3, F13B, RFTN1, MYPN, ASPM, SPATA2L, AKAP6, COL4A3,
ARID3A, VIPR2, NPLOC4, CPNE7, IDO2, ATXN2, FAM53B, COL11A1, RSPO1, MTOR, COL8A1, TRAPPC3, SPG7, ABRAXAS2, LINC00578, FILIP1L, NEDD9, ABCA1, GRIA4, LINC00290, LMO7, IFT54, ZNF536, CDH13, CFHR3,
SCFD2, RDH5, LPAR1, NPAS3, CACNA2D1, TSHR, DENND2A, DENND1A, SNTB1, SLC16A8, NOTCH4, SOX5, TGFBR1, CFHR2, RASGRF2, TNKS, CRB1, ESRRG, PEX14, CMSS1, CHRNG, BICC1, CTNND2, ADAMTS6, SEMA3A,
MCUB, SHISA6, TACC2, PIAS2, MYH9, RAD51B, MYO1D, MAML2, RPTOR, AKAP13, CTIF, SRSF2, TTC3, NELFE, SNTG1, TMEM132D, VAV2, PDGFRA, TMEM248, CWC27, TENM4, LRRC4C, SMAD3, BTBD16, MACROD2,
DRC4, ZEB2, ARID5B, TMEM132C, TNXB, LOC100129620, CAV2, NCAM2, SLC6A5, FOCAD, ARHGAP22, CHSY1, MGAT5, CNTN5, NDST4, MARCHF1, SRBD1, RNF125, SLC24A4, KCNQ5, CTNNA2, ZNF778, PTPRR, ADAMTS9-AS2, SYNPO,
GLIS1, GPCPD1, WDPCP, WHR1, TJP2, LOC646021, USP53, DPP10, GAS7, C14orf39, USP37, PTPRT, CENPBD1P, USH2A, LARGE1, MTUS1, PCCA, FLI1, B3GLCT, TMCO1, COL10A1, REST, EGFL8, ADAMTSL1, NR3C2,
RORB, RNF5, BABAM2, GRM7, AGPAT1, ADAMTS16, PML, PLXNA4, VASH2, ASIC2, ATP8A1, TAFA1, PLA2G12A, TANC1, TOMM40, ZBTB20, CHURC1, CERS2, LOC339529, TIMP3, PROM1, ETV6, SDR9C7, CDC50CP, DCLK3,
SRPK2, TXNRD2, MIR100HG, CNDP2, VAX2, NTRK2, FAT3, SPTBN1, UCHL3, MYSM1, PLXDC2, ATXN1, EDIL3, ENOX1, CLSTN2, BMP6, TIMELESS, LOC729173, TBC1D4, GPR152, MAP2, MTHFD1L, CADPS, PKHD1, LOC729305,
ADD3, SCN2B, PPP1R3B, TNFRSF11A, FLT1, PTPRG, HERC1, RREB1, FBXL17, UBXN4, DNAH5, NECTIN2, TNFRSF10A, LOC284395, DAB1, PRKCH, SCN4A, EHMT2, DOCK9, WRN, TTLL4, CYP27C1, LY6G6F, ZNF827, ITPKB,
PTGES3, LARGE2, PDE7B, SLC30A8, SMPDL3B, SS18, CDKN2A, AIG1, ARHGAP42, MIP, LOC643339, VEPH1, CSF1R, SIX6, CNKSR2, TECRL, FHIT, INSR, ADGRA2, DNAH9, PPARD, CDH4, BMPR1A, PPARGC1A, ERI1,
SGF29, NUPR1, CDH2, CS, FBXO15, PDE4D, ANKRD45, NSMCE2, MAPK8IP1, CDH1, KCTD7, GRK5, PPP3CA, LOC100506085, OSCP1, GATA4, PARP8, LOC100506023, SLC8A3, COMMD6, SGCZ, RGS6, BTBD2, PLB1, ADORA3,
NTMT1, SNHG32, DAZAP1, YY1AP1, CPB1, ADCYAP1R1, CAP2, EPB41L4A, TVP23B, CYP7B1, CAPN7, LOC400655, KCNE3, WIPF3, LDB2, CCDC102A, SUCLG2, FOXP1, PEX16, OBSCN, SET, MSN, PRRC2C, UBR7, DYNC2I2,
KLHL22, CHD4, EIF2AK4, CLEC12B, METTL16, RIMS3, FRAT2, CEMIP, LINC02389, ELP2, NFIB, NUB1, IGSF9, ZNRF1, CREB5, STAT6, STK32B, CAPN9, PCSK2, OSBPL6, BMP2, LOC100147773, LOC728755, PHF21A, HDAC9,
KAZN, CLIC5, THSD7B, PTPA, MALRD1, SKA1, DOK5, ANKRD44, SULT1A2, MLLT3, STAU2, GLI3, SATB1, PRKAG3, NUDT8, MSRB3, AKAP11, CELSR1, MTG2, SPAG16, AFAP1, NRXN3, SNORD48, PAN2, KRT74,
CACNA1C, SETBP1, TOMM34, GJA8, SLC27A2, FSTL5, ARL15, MYO16, MTA1, SCGB2A2, INHBC, SLC9C2, GNB3, USP5, APBB1IP, SLC24A5, DARS2, CHCT1, KLHL20, MAP3K19, AIP, SLC44A2, NAPEPLD, SAPCD1, LINC00477,
ROBO1, NAA30, ADAMTS17, CAMK2D, CDKL1, CNTNAP4, LHFPL6, GRAMD1B, MFSD11, PTGES, TPI1, RCAN2, CEP85L, NDST3, RYR2, ADCY2, WDR82, ASTN2, UNC13C, ABCA4, ARHGAP24, MSH5, LY6K, IFNGR1, TAF15,
FAM169BP, TRMT13, LIPC, DTHD1, ANTXR1, SLC38A7, DSTYK, PAX9, ATP6V0D2, MAGI1, HDAC4, LRRC23, FLNB, DCC, KDM7A, CRMP1, LOC100288181, PPP2R2C, PPM1H, TSNARE1, SVIL, FRMD4B, SLC35A3, PDE4B, TBX10,
SERPINE2, KCNK17, LRCH1, NEDD4L, TNS1, RPSAP52, DENND2B, ANKRD16, MEGF11, MSRA, PLCB1, RAB3C, PACRG, PPFIBP2, NPSR1, ALPK1, DAOA-AS1, KRT26, AGAP1, SEZ6L, ENPP1, CLUL1, AIF1, PARVB, PARD3B,
IGFBP7, GRID2, KLF12, CEP135, DNAI3, YOD1, DNER, METTL4, LY6G5C, AGL, RRP1, PFKL, PIK3R5, RETREG1, PSORS1C2, FSIP1, RNASEL, NKAIN3, MTAP, ZNF717, KIF21B, C8B, CNTN1, SLC9A9, TNFRSF10A-DT,
PADI1, MAP2K1, PBX1, ZDHHC2, PXYLP1, PEMT, GPR180, SORCS3, CAMK4, UBASH3A, TMEM45A, DENND1C, C19orf81, SERPINF2, POLR2B, TNFRSF13B, XYLT1, MPZL1, PAX6, ZDHHC19, FMN1, SOD2, VWA8, NALF1, DGKB,
FXYD1, ABCC4, EGFR, FAM177B, PARVG, BSX, INPP4B, GART, NWD2, CACNA1E, ADAMTS5, TMTC2, TBCA, DENND10, LHX6, SLC25A37, ADGRV1, EPHB1, MOCS1, RMDN2, ZNF622, LOC100652770, NOD1, OR1Q1, SGSM2,
RSU1, PCDH9, LOC400682, CPAMD8, ABL1, SLC14A2, ZMYND11, LTBP1, LOC729911, DOCK2, BBS9, PRKN, PHLPP1, CAMK1D, PXDNL, PRR5, ADISSP, PDE11A, GDNF, AOAH, FAM204A, SCNN1A, KLHL29, PRAMEF12, NID1,
VPS13D, NCOA1, ITGA9, ATP6V0A4, PAK5, LOC440704, DNHD1, LOC100505718, PFKFB2, SYT17, RTF2, ELP3, B4GALNT1, DXO, ADAM23, ANP32CP, DIS3L, COL19A1, JAKMIP1, TEX9, DHRS3, LY86-AS1, ODAD2, GPC5, PTPRZ1,
SH3BP5, WWC1, LOC643770, TMTC1, ZBP1, WDR64, TCF7, ITGA8, ABCC9, PRICKLE2, OPCML, DLGAP1, GFOD1, CEMIP2, MCC, LIMCH1, LOC100128714, NAV2, RFC2, DPP8, MEP1A, KLHL3, RBMS3, CDKAL1, ROS1,
PTPRM, OR10J1, COL26A1, ALDH2, TRIM62, ZDHHC21, TNIP2, RUFY3, KIAA1549L, ACP3, RNF212, APOH, COL18A1, PDE10A, CNOT11, GNPTAB, GBE1, ECE1, ERC2, TDO2, DMGDH, CDK6, FXYD3, LAMP5, HDAC11,
PADI4, DSCAML1, SMAD9, MYO19, ITPR1, MIPEPP3, LOC349160, TMEM201, ZW10, RIMS1, TCP11, CTNNA3, CAPN2, MBTPS1, CFAP47, TLL1, RYBP, SH2D4B, TRIM58, ZSWIM3, CNTNAP2, TSPEAR, GRAMD2B, USP28, TANGO6,
MCTP2, ADAM12, MAK, STK40, WWOX, ABCA13, IVD, PDE3B, MUSK, PDZRN4, KALRN, COX6B1, SCN9A, GUCA1C, NXN, CAPN14, MKKS, BBS2, SMARCA2, SLC39A11, OTX2-AS1, HYDIN, DKFZp451B082, APBB2, COPB1,
CNOT1, ALMS1, SNX9, WDR62, ZNF704, VIT, ASB17, FARP1, COL22A1, DDA1, PLPPR1, SULF1, NAA25, MAP4K4, PARL, KCNIP1, SPOCK1, TNR, EBF4, PCNT, LRMDA, FAM193A, EPAS1, RANBP9, SASH1,
ZNF30, IL31RA, ST8SIA4, GPM6A, TCN2, DNTTIP1, SPTA1, NFASC, DCDC2, GFAP, CD96, ZNF792, PRKCE, MTUS2, LAMC3, MTMR7, PIEZO2, ANKRD12, ETV1, KIF16B, LAMA1, GALC, ZNF578, PLEKHA2, C1QTNF9B,
PRELID2, THRB, C12orf42, USO1, METTL24, ITGAE, PAPPA2, LOC100288798, FLJ45831, BOLA3, GFRA1, ERAL1, CCDC184, LYPD6B, HEPHL1, IGSF21, ZC3H4, NCKAP5, NME8, ICA1L, GRSF1, ADAMTS9, ELOVL6, HSPA8, AJAP1,
ADGRL3, PARVA, THSD4, ATP8B5P, TNIK, NUP35, PELI2, LRRTM1, DHX34, PCDH15, RLF, KSR2, ABHD17C, NAGA, CHLSN, WIPI2, STRN, TBCD, PDE1A, IL12RB2, LYPD6, SEC63, USP44, ERICH6B, ARL6IP5,
SV2B, CPLANE1, VPS35L, ZNF516, CHD2, RIN3, MCPH1, BDNF-AS, OTOGL, CPNE5, UNC5C, HEATR4, ALG6, PCDH7, C8orf34, ROCK1, MSH4, SV2C, ITGBL1, SFXN4, THAP8, TNNI3K, RBM19, PATJ, FREM1,
DZIP3, STPG2, EML1, DDX4, KCNK9, ANPEP, SLC1A6, PRKG1, CABP7, SRGAP3, EXOC2, CNTN3, FOXO1, SLC47A2, ANKS1B, CDH11, MATN2, AP1S3, WDFY2, RNF181, CNTN4, ANKRD30B, TRAF3IP2-AS1, ABTB2, NCKAP5L,
ARHGDIB, ARHGAP18, STARD13, KCNAB1, SIPA1L2, FAM222B, CNIH3, MLX, FAM117B, DDAH1, VPS4B, MAPRE2, RARS1, ME3, MYO18B, ARSB, CRX, CELA3A, PCDHGA1, FBXO36, BPTF, MYH13, SMIM23, TAF7, CCDC33,
GBA3, DPYD, NETO1, AAK1, HLTF, SCN7A, MRPL30, UBE2L3, ABI3BP, CASP6, SGCE, PRDM10, RELN, PLA2G4C, HECW2, COX7B2, ACSL5, MYO3B, RGL1, FANCI, TARBP1, SMARCA5, NRG3, MTCL1, ICAM3,
CPEB3, FRAS1, VAV3, PLD5, SLC22A13, TRAF4, GPATCH2L, LIN7B, ERBB4, CDKL2, SLC17A8, IRX2, ANGEL2, ST14, ITGA11, CRYBG1, MAP3K13, ZNF727, MOB1A, CHURC1-FNTB, KNSTRN, NCALD, HS3ST4, FAM169A, FAM171A1,
DBF4, BPIFC, UNC80, FBXO41, QSER1, DLEU2, MDGA2, EXD2, GRM4, SLC26A9, ITIH5, CCDC102B, LDLRAD3, CNTN6, AGBL4, FCER1A, KDM4C, ABLIM2, KDM4B, AGPAT2, CEP192, KCNJ6, TMEM244, PDGFD, TSPAN5,
PGCKA1, ROCK1P1, MN1, CASD1, FER1L6-AS1, SLC25A40, CCSER1, ZNF462

Gene set: eye and adnexa disease
A sensory system disease that is located_in the eye or the adnexa of the eye. (Human Disease Ontology, DOID_1492)
Link: http://jjwanglab.org/gwasdb/gwasdb2/gwasdb2/go_trait/DOID:1492
